# Influenza A virus (A/California/07/2009(H1N1)) PA-X protein (gene: PA-X)

Organism: Homo sapiens
Source: Enrichr library Virus-Host PPI P-HIPSTer 2020
Set type: human proteins that interact, or are predicted to interact, with a virus or viral protein
Resource: http://phipster.org/

Genes (13):
GRB2, RB1, RBL1, RBL2, SFN, SRC, STAT1, YWHAB, YWHAE, YWHAG, YWHAH, YWHAQ, YWHAZ
